CNGB1 (Homo sapiens): relations recorded in MSigDB transcription factor motif sets

CNGB1 has its expression controlled by JUN; MTF1; PITX2; SPI1; STAT4; STAT6.